Organism: Mus musculus
Source: miEAA, GO Annotations indirect mature

microRNAs (59):
mmu-miR-34b-5p, mmu-miR-29b-3p, mmu-miR-29a-3p, mmu-miR-124-3p, mmu-miR-434-3p, mmu-miR-149-5p, mmu-miR-223-3p, mmu-miR-26a-5p, mmu-miR-344d-3p, mmu-miR-362-5p, mmu-miR-203-5p, mmu-miR-145a-5p, mmu-miR-24-3p, mmu-miR-3572-3p, mmu-miR-466d-5p, mmu-miR-690, mmu-miR-344e-3p, mmu-miR-129-5p, mmu-miR-122-5p, mmu-miR-712-5p, mmu-miR-205-5p, mmu-miR-9-5p, mmu-let-7b-5p, mmu-miR-214-3p, mmu-let-7e-5p,
mmu-miR-680, mmu-miR-3473c, mmu-miR-30e-5p, mmu-miR-185-5p, mmu-miR-26a-1-3p, mmu-miR-5101, mmu-miR-375-3p, mmu-miR-758-3p, mmu-miR-5123, mmu-miR-297a-5p, mmu-miR-466i-5p, mmu-miR-202-5p, mmu-miR-1948-3p, mmu-miR-200a-3p, mmu-miR-301b-3p, mmu-miR-29b-1-5p, mmu-miR-425-5p, mmu-miR-136-5p, mmu-miR-466l-5p, mmu-miR-452-3p, mmu-miR-410-3p, mmu-miR-466k, mmu-miR-124-5p, mmu-miR-7b-5p, mmu-miR-15a-5p,
mmu-miR-324-3p, mmu-miR-181a-5p, mmu-miR-590-3p, mmu-miR-202-3p, mmu-miR-17-5p, mmu-miR-335-5p, mmu-miR-383-5p, mmu-miR-199a-5p, mmu-miR-343

microRNA set: tissue homeostasis (GO:0001894)
